Organism: Danio rerio
Source: Alliance of Genome Resources disease annotations
Evidence codes: IEA electronic annotation

Associated genes (2):
- atn1 (atrophin 1): implicated via orthology, IEA based on ATN1 (Hsa)
- rerea (arginine-glutamic acid dipeptide (RE) repeats a): implicated via orthology, IEA based on Gug (Dme)

Disease: dentatorubral-pallidoluysian atrophy
An autosomal dominant cerebellar ataxia that has material basis in expansion of CAG triplet repeats (glutamine) encoding a polyglutamine tract in the atrophin-1 protein.
Identifier: DOID:0060162
Synonyms: ataxia, chorea, seizures, and dementia; DRPLA; Haw River syndrome; HRS; myoclonic epilepsy with choreoathetosis; Naito Oyanagi disease
Parent terms: is a autosomal dominant cerebellar ataxia; is a progressive myoclonus epilepsy
